forebrain (part 2 of 3)
Mus musculus, Alliance of Genome Resources curated wild-type expression

Identifier: EMAPA:16895
Parent terms: part of brain
Child terms with annotated genes: diencephalon (6016); telencephalon (8752); forebrain marginal layer (4); forebrain ventricular layer (3219); forebrain vascular element (42); interventricular foramen (4); forebrain roof plate (162)
Aspect: anatomical structure
Further genes annotated only to more specific terms: 8096

Genes expressed here, continued:
- Pknox2: (TS17, immunohistochemistry) PMID:12412021
- Kdm2a: (TS20, knock-in reporter) PMID:25463925; (TS22, knock-in reporter) PMID:25463925
- Kdr: (TS22, RT-PCR) PMID:26646502; (TS20, RT-PCR) PMID:26646502; 3 more
- Zmiz2 (zinc finger, MIZ-type containing 2): (TS17, RNA in situ) PMID:18053775
- Gpatch8: (TS28, northern) PMID:9185665
- Cdkn1b: (TS24, RNA in situ) PMID:15226823
- Gli3 (GLI-Kruppel family member GLI3): (TS22, RNA in situ) PMID:18816854; (TS20, western) PMID:19036983; 4 more
- Tbx1: (TS17, RT-PCR) PMID:14614146; (TS28, RT-PCR) PMID:14614146; 1 more
- Cdh12: (TS28, western) PMID:9122206; (TS27, western) PMID:9122206
- Foxd2 (forkhead box D2): (TS21, RNA in situ) PMID:9510020
- Glis3: (TS20, RNA in situ) PMID:14500813
- Meis1: (TS17, knock-in reporter) PMID:25363539; (TS17, RNA in situ) PMID:25363539
- Tfdp1: (TS22, RNA in situ) PMID:9000141
- Lama5: (TS28, RT-PCR) PMID:23472759; (TS27, RT-PCR) PMID:23472759; 3 more
- Stmn2: (TS28, RNA in situ) PMID:24469251; (TS23, RNA in situ) PMID:21267068
- Fzd10: (TS17, RNA in situ) PMID:19056517; (TS20, RNA in situ) PMID:28126591; 2 more
- Rptor: (TS20, western) PMID:28341829
- Tbc1d5: (TS26, RNA in situ) PMID:22623674; (TS25, RNA in situ) PMID:22623674
- Rps7: (TS21, western) PMID:40577453
- Rps5: (TS22, RNA in situ) PMID:12466854
- Ccnd2: (TS28, northern) PMID:7965043
- Creb5: (TS19, RNA in situ) PMID:15509224; (TS20, RNA in situ) PMID:15509224; 1 more
- Slc17a5: (TS23, immunohistochemistry) PMID:16023578; (TS28, western) PMID:16023578; 2 more
- Dcc: (TS19, RNA in situ) PMID:8570174
- Gas1: (TS17, RNA in situ) PMID:34698766; (TS17, RNA in situ) PMID:11356029
- Ccer1: (TS23, RNA in situ) PMID:21267068
- Trp53: (TS21, western) PMID:40577453
- Chd2: (TS19, knock-in reporter) PMID:18386809
- Ephb1: (TS20, RT-PCR) PMID:26138486
- Setd4: (TS22, RNA in situ) PMID:12466854
- Igdcc3: (TS17, knock-in reporter) PMID:11486040; (TS21, knock-in reporter) PMID:11486040
- Pgk1 (phosphoglycerate kinase 1): (TS18, RNA in situ) PMID:18228199; (TS20, RNA in situ) PMID:18228199; 1 more
- Lypd1: (TS23, RNA in situ) PMID:21267068
- Kcnh7: (TS28, RNase protection) PMID:14643686; (TS21, RNA in situ) PMID:14643686
- Tgm2 (transglutaminase 2, C polypeptide): (TS20, western) PMID:15584913; (TS28, western) PMID:15584913; 8 more
- Pkd1: (TS19, RNA in situ) PMID:10781953
- Nes: (TS20, RT-PCR) PMID:35390758; (TS26, RNA in situ) PMID:38411929; 8 more
- Hdac8: (TS21, RNA in situ) PMID:20979029
- Slit1: (TS22, knock-in reporter) PMID:22912413
- Ascl1: (TS21, RNA in situ) PMID:19618476; (TS17, immunohistochemistry) PMID:7965042; 3 more
- Scrt2: (TS27, RNA in situ) PMID:16773660
- Pdgfa: (TS22, western) PMID:1324805; (TS28, western) PMID:1324805; 3 more
- Ndufs5: (TS22, RT-PCR) PMID:39747033
- Rpp38 (ribonuclease P/MRP 38 subunit): (TS21, RT-PCR) PMID:40577453; (TS21, western) PMID:40577453
- Lsamp: (TS21, RNA in situ) PMID:24633737
- Tfap2a: (TS21, RNase protection) PMID:1989904; (TS19, RNA in situ) PMID:23307637; 2 more
- Arfgef2: (TS25, RNA in situ) PMID:16320251
- Barhl2: (TS19, RNA in situ) PMID:27887593; (TS21, RNA in situ) PMID:27887593; 2 more
- Lhx9: (TS20, RNA in situ) PMID:9880598; (TS20, RNA in situ) PMID:10330499; 4 more
- Mllt6 (myeloid/lymphoid or mixed-lineage leukemia; translocated to, 6): (TS17, knock-in reporter) PMID:21170927
- Ripply3 (ripply transcriptional repressor 3): (TS22, RNA in situ) PMID:12466854
- Nt5c3: (TS24, immunohistochemistry) PMID:11180800
- Nrsn2: (TS28, immunohistochemistry) PMID:16527258
- Rmp64: (TS17, RNA in situ) PMID:19906856; (TS23, RNA in situ) PMID:19906856; 1 more
- Zc3h7b: (TS21, RNA in situ) PMID:15890332
- Hspg2: (TS21, immunohistochemistry) PMID:10579729; (TS17, immunohistochemistry) PMID:12761845
- Pde9a: (TS22, RNA in situ) PMID:12466854
- Sesn2: (TS22, RT-PCR) PMID:39747033
- Th (tyrosine hydroxylase): (TS26, immunohistochemistry) PMID:23517308; (TS26, immunohistochemistry) PMID:39117691; 5 more
- Jam2: (TS22, RNA in situ) PMID:12466854
- Gm6676: (TS23, RNA in situ) PMID:21267068
- Hmga2: (TS19, RNA in situ) PMID:7651535
- Brwd1: (TS22, RNA in situ) PMID:12466854
- Gdf11: (TS17, knock-in reporter) PMID:31819086; (TS17, RNA in situ) PMID:31819086
- Psap: (TS28, RT-PCR) PMID:15469878
- Lama4: (TS27, RT-PCR) PMID:23472759; (TS28, RT-PCR) PMID:23472759; 3 more
- Pax7: (TS17, RT-PCR) PMID:14614146
- Pi4k2a: (TS20, knock-in reporter) PMID:19581584
- Lrrc4c: (TS17, RNA in situ) PMID:18848646
- Fzd6: (TS19, RNA in situ) PMID:18364260
- Gpc3: (TS17, RNA in situ) PMID:17107664
- Calhm3: (TS28, RT-PCR) PMID:28734079
- St18 (suppression of tumorigenicity 18): (TS17, RNA in situ) PMID:24214099
- Wnk4: (TS28, RNA in situ) PMID:21733846
- Shroom2 (shroom family member 2): (TS28, immunohistochemistry) PMID:17666436
- Mettl14: (TS23, western) PMID:40577453; (TS25, western) PMID:40577453; 5 more
- Memo1: (TS22, RNA in situ) PMID:12466854
- Slc1a3: (TS18, immunohistochemistry) PMID:15046721; (TS28, RNA in situ) PMID:8601800; 4 more
- Pcnt (pericentrin (kendrin)): (TS23, RNA in situ) PMID:16534625; (TS22, RNA in situ) PMID:12466854
- Inpp5f: (TS19, RNA in situ) PMID:21424340
- Sfta3: (TS20, RT-PCR) PMID:28546511; (TS26, RT-PCR) PMID:28546511; 2 more
- Nsun2: (TS17, RNA in situ) PMID:23816522
- Lztr1: (TS28, knock-in reporter) PMID:34222248
- Set (SET nuclear proto-oncogene): (TS19, RNA in situ) PMID:10847589; (TS21, RNA in situ) PMID:10847589; 1 more
- Neurog2: (TS19, RNA in situ) PMID:27887593; (TS20, RT-PCR) PMID:26138486; 3 more
- Spire2: (TS25, RNA in situ) PMID:20723621; (TS23, RNA in situ) PMID:20723621; 3 more
- Pofut2: (TS22, RNA in situ) PMID:12466854
- Syn1 (synapsin I): (TS26, western) PMID:12588844
- Pak1: (TS25, immunohistochemistry) PMID:12950086
- Tmem50b: (TS22, RNA in situ) PMID:12466854
- Ripk4 (receptor-interacting serine-threonine kinase 4): (TS22, RNA in situ) PMID:12466854
- Tmprss15: (TS22, RNA in situ) PMID:12466854
- Lamb2: (TS27, RT-PCR) PMID:23472759; (TS24, RT-PCR) PMID:23472759; 3 more
- Neurl4: (TS22, RT-PCR) PMID:39747033
- Dok6: (TS23, RNA in situ) PMID:21267068
- Tlr3: (TS17, immunohistochemistry) PMID:19091986
- C2cd2: (TS22, RNA in situ) PMID:12466854
- Npr3: (TS20, RNA in situ) PMID:15196958
- Ppm1l: (TS17, knock-in reporter) PMID:27680501
- Dkk2: (TS20, RNA in situ) PMID:15527894
- Kcnc3: (TS28, western) PMID:21912965
- Lrrtm3: (TS22, RNA in situ) PMID:21345367; (TS18, RNA in situ) PMID:16860615
- Gart: (TS22, RNA in situ) PMID:12466854
- Hmox2: (TS26, immunohistochemistry) PMID:37480265
- Flrt3: (TS18, RNA in situ) PMID:16872596; (TS17, RNA in situ) PMID:16872596
- Ranbp1: (TS28, RT-PCR) PMID:14614146; (TS17, RNA in situ) PMID:11804793; 2 more
- Cldn6: (TS17, RNA in situ) PMID:18213590
- Slc6a9: (TS22, RT-PCR) PMID:39747033
- Kat7: (TS21, RNA in situ) PMID:36641753
- Arnt2: (TS21, RNA in situ) PMID:12502753; (TS19, RNA in situ) PMID:12502753
- Psd2: (TS26, RNA in situ) PMID:16707115; (TS21, RNA in situ) PMID:16707115
- Mapkapk5: (TS22, RNA in situ) PMID:16973613; (TS20, RNA in situ) PMID:16973613; 1 more
- Pcsk6: (TS23, RT-PCR) PMID:29659809
- Nars1: (TS22, RT-PCR) PMID:39747033
- Tcf7l2: (TS21, RNA in situ) PMID:9488439; (TS24, RNA in situ) PMID:9488439
- Ildr2: (TS22, RNA in situ) PMID:20568244
- Igsf9: (TS26, RNA in situ) PMID:15340157; (TS17, RNA in situ) PMID:11991715
- Bace2: (TS22, RNA in situ) PMID:12466854
- Mir26a-1 (microRNA 26a-1): (TS27, northern) PMID:15845075; (TS28, northern) PMID:15845075
- Nwd2: (TS24, RT-PCR) PMID:36341976; (TS27, RT-PCR) PMID:36341976; 2 more
- Thpo: (TS21, RT-PCR) PMID:15642952; (TS27, RT-PCR) PMID:15642952; 10 more
- Lamb3: (TS24, RT-PCR) PMID:23472759; (TS28, RT-PCR) PMID:23472759; 3 more
- Ebf2: (TS21, RNA in situ) PMID:9389446
- Mcm3ap: (TS22, RNA in situ) PMID:12466854
- Gpc6: (TS19, RNA in situ) PMID:10480909; (TS17, RNA in situ) PMID:17107664
- Zic1: (TS26, RT-PCR) PMID:38981622
- Stx1b: (TS26, western) PMID:12588844
- Stac (src homology three (SH3) and cysteine rich domain): (TS28, RT-PCR) PMID:23818578
- Fndc5: (TS17, RNA in situ) PMID:12384288; (TS19, RNA in situ) PMID:12384288
- Eftud2: (TS17, RNA in situ) PMID:31276534
- Trib3: (TS22, RT-PCR) PMID:39747033
- H1f1: (TS22, RNA in situ) PMID:21122108
- Sema4f: (TS27, RNA in situ) PMID:21945643; (TS28, immunohistochemistry) PMID:21945643; 2 more
- Amigo1: (TS17, RNA in situ) PMID:18848646
- Mki67: (TS21, immunohistochemistry) PMID:22048155; (TS19, RNA in situ) PMID:9196061; 5 more
- Vgll3: (TS28, RNA in situ) PMID:19118645
- Plxna1: (TS17, RNA in situ) PMID:15996756; (TS20, RNA in situ) PMID:15996756
- Diaph1: (TS20, RNA in situ) PMID:24781755; (TS22, RNA in situ) PMID:24781755
- Paxbp1: (TS22, RNA in situ) PMID:12466854
- Abcb7: (TS23, RNA in situ) PMID:16467350
- Grb2: (TS24, RNA in situ) PMID:7689150
- Amer1: (TS21, RNA in situ) PMID:20503382
- Arx: (TS18, RNA in situ) PMID:9256348; (TS23, western) PMID:29659809; 2 more
- Gdf2: (TS22, RT-PCR) PMID:10894782
- Cntn1: (TS28, RT-PCR) PMID:11687277; (TS26, RT-PCR) PMID:11687277; 1 more
- Nr2c1: (TS17, immunohistochemistry) PMID:26712358; (TS22, immunohistochemistry) PMID:26712358
- Mllt3: (TS24, RNA in situ) PMID:19000783; (TS24, knock-in reporter) PMID:19000783; 1 more
- Adcyap1r1: (TS28, northern) PMID:9689127; (TS22, RT-PCR) PMID:8892388; 3 more
- Csn1s2a: (TS23, RNA in situ) PMID:21267068
- Ppp1r15a: (TS22, RT-PCR) PMID:39747033
- Stx1a: (TS26, western) PMID:12588844; (TS28, western) PMID:30542508; 1 more
- Peli1: (TS23, RNA in situ) PMID:21267068
- Wasf3: (TS26, western) PMID:38981622; (TS23, RNA in situ) PMID:21267068
- Rab3c: (TS23, RNA in situ) PMID:11573517
- U2af1: (TS22, RNA in situ) PMID:12466854
- Kiss1r: (TS23, RNA in situ) PMID:24130552; (TS25, RNA in situ) PMID:18948403
- Scg3: (TS23, RNA in situ) PMID:21267068
- Als2: (TS26, knock-in reporter) PMID:15686953
- Fgfbp3: (TS22, RNA in situ) PMID:20568244
- Gtf2ird1: (TS17, RNA in situ) PMID:10861001; (TS19, RNA in situ) PMID:10861001; 1 more
- Ncoa2: (TS21, northern) PMID:11675124; (TS26, RT-PCR) PMID:11675124; 2 more
- Pigu: (TS19, RNA in situ) PMID:31232685
- Hoxd1: (TS20, RNA in situ) PMID:11731253
- Tmprss3: (TS22, RNA in situ) PMID:12466854
- Cct8: (TS22, RNA in situ) PMID:12466854
- Lrrk2: (TS28, RNA in situ) PMID:23675505
- Adgre1 (adhesion G protein-coupled receptor E1): (TS28, immunohistochemistry) PMID:11329183; (TS24, immunohistochemistry) PMID:11329183
- Slc31a1 (solute carrier family 31, member 1): (TS22, RNA in situ) PMID:11391004
- Sfrp2: (TS17, RNA in situ) PMID:11222670; (TS22, RNA in situ) PMID:11222670
- Sst: (TS26, RNA in situ) PMID:22623674
- Reln: (TS20, immunohistochemistry) PMID:16957084; (TS21, immunohistochemistry) PMID:17651422; 2 more
- Tle4 (transducin-like enhancer of split 4): (TS20, immunohistochemistry) PMID:9572356
- Usp29: (TS17, RNA in situ) PMID:10958632
- Drd3: (TS17, RNA in situ) PMID:8601467
- Gjc1: (TS18, RNA in situ) PMID:10381888
- Wnt1: (TS20, northern) PMID:3594565; (TS17, RNA in situ) PMID:3594565
- Flt1: (TS20, RT-PCR) PMID:26646502; (TS22, RT-PCR) PMID:26646502; 2 more
- Sox10: (TS26, RNA in situ) PMID:11955448; (TS20, RNA in situ) PMID:11493571
- Mirc25: (TS19, knock-in reporter) PMID:22570807
- Tubb6 (tubulin, beta 6 class V): (TS23, RNA in situ) PMID:21267068
- Fktn: (TS19, RNA in situ) PMID:12408965
- Bcl11b: (TS20, RT-PCR) PMID:26138486; (TS25, immunohistochemistry) PMID:40577453
- Spaar (small regulatory polypeptide of amino acid response): (TS23, RNA in situ) PMID:21267068
- Pphln1: (TS19, knock-in reporter) PMID:19621438; (TS28, knock-in reporter) PMID:19621438; 1 more
- Hey1: (TS17, RNA in situ) PMID:10403790
- Dll3 (delta like canonical Notch ligand 3): (TS22, RNA in situ) PMID:18725516
- Fscn1 (fascin actin-bundling protein 1): (TS17, RNA in situ) PMID:15465486; (TS22, RNA in situ) PMID:15465486; 1 more
- Rpl30: (TS21, RT-PCR) PMID:40577453
- Crim1: (TS17, knock-in reporter) PMID:17106887
- Glud1: (TS19, western) PMID:26443267
- Maz: (TS22, RNA in situ) PMID:29432158
- Nav1: (TS23, RNA in situ) PMID:21267068
- Robo1: (TS17, RNA in situ) PMID:17826360
- Cryaa: (TS22, RNA in situ) PMID:12466854
- Tmx2 (thioredoxin-related transmembrane protein 2): (TS23, RNA in situ) PMID:21267068
- Ring1: (TS19, RNA in situ) PMID:9312051; (TS21, RNA in situ) PMID:16786585
- Msx1: (TS17, RNA in situ) PMID:18572160; (TS17, RNA in situ) PMID:15975937; 1 more
- Dmxl1: (TS17, RNA in situ) PMID:41330162
- Lrfn2: (TS17, RNA in situ) PMID:18848646
- Cdca8: (TS22, RNA in situ) PMID:20568244
- Psmg1: (TS22, RNA in situ) PMID:12466854
- Snap25: (TS28, western) PMID:30542508; (TS23, western) PMID:30542508; 1 more
- Lrfn4: (TS17, RNA in situ) PMID:18848646
- Lrrn2: (TS17, RNA in situ) PMID:18848646
- Epor: (TS19, immunohistochemistry) PMID:11807041
- Ndst3: (TS20, RT-PCR) PMID:12460940; (TS22, RT-PCR) PMID:12460940
- Smad1: (TS17, RNA in situ) PMID:9566949; (TS21, RNA in situ) PMID:9566949
- Trak2: (TS28, western) PMID:23395375
- Boc: (TS25, RNA in situ) PMID:11891987
- Robo3: (TS22, immunohistochemistry) PMID:30697732; (TS21, immunohistochemistry) PMID:19366869; 2 more
- Lss: (TS22, RNA in situ) PMID:12466854
- Six4: (TS17, immunohistochemistry) PMID:9551859; (TS22, immunohistochemistry) PMID:9551859; 1 more
- Mfhas1 (malignant fibrous histiocytoma amplified sequence 1): (TS23, RNA in situ) PMID:21267068
- Nrp1: (TS25, immunohistochemistry) PMID:20621059
- Eva1c: (TS22, RNA in situ) PMID:12466854
- Fn1: (TS20, immunohistochemistry) PMID:7958458
- Bmi1: (TS21, RNA in situ) PMID:16786585
- Fgfr1: (TS22, RT-PCR) PMID:12460940; (TS20, RT-PCR) PMID:12460940
- Chaf1b: (TS22, RNA in situ) PMID:12466854
- Olig2 (oligodendrocyte transcription factor 2): (TS22, RNA in situ) PMID:12466854; (TS23, immunohistochemistry) PMID:39392208; 6 more
- Casp9: (TS19, immunohistochemistry) PMID:10960682
- Nsun6: (TS17, RNA in situ) PMID:23816522
- Impa2: (TS17, RNA in situ) PMID:23205734
- Akap11: (TS23, RNA in situ) PMID:21267068
- Pcdh19: (TS17, RNA in situ) PMID:16682261
- Rybp: (TS27, immunohistochemistry) PMID:16055728
- Armcx2: (TS17, RNA in situ) PMID:15759267
- Gnrh1: (TS26, RNA in situ) PMID:11307033; (TS27, immunohistochemistry) PMID:10803593; 37 more
- Foxj1: (TS19, RNA in situ) PMID:21697387
- Mettl3: (TS21, western) PMID:40577453; (TS25, western) PMID:40577453; 5 more
- Peg3: (TS28, northern) PMID:9060410
- Wdr7 (WD repeat domain 7): (TS22, RT-PCR) PMID:39747033
- Mamld1: (TS20, RNA in situ) PMID:17086185
- Prrx1: (TS17, RNA in situ) PMID:7577675
- Sall1: (TS17, RNA in situ) PMID:11231076
- Fabp7: (TS21, immunohistochemistry) PMID:39392208; (TS21, immunohistochemistry) PMID:18366138; 5 more
- Brd2: (TS19, immunohistochemistry) PMID:15063089; (TS19, RNA in situ) PMID:15063089
- Lama2 (laminin, alpha 2): (TS26, RT-PCR) PMID:23472759; (TS22, RT-PCR) PMID:23472759; 3 more
- Fbl: (TS21, western) PMID:40577453
- Pip4k2b: (TS28, RNA in situ) PMID:15018809
- Lhx8: (TS17, RT-PCR) PMID:14614146; (TS19, RNA in situ) PMID:9570771; 3 more
- Morc3: (TS22, RNA in situ) PMID:12466854
- Pikfyve: (TS28, RNA in situ) PMID:15018809
- Ferd3l: (TS28, RNA in situ) PMID:12217327; (TS21, RT-PCR) PMID:11472856
- Ntrk2: (TS17, RNA in situ) PMID:18848646; (TS28, western) PMID:30542508; 1 more
- Ntrk3: (TS21, RNA in situ) PMID:8223273; (TS17, RNA in situ) PMID:18848646
- Wnt7a: (TS20, RNA in situ) PMID:36417876
- Mir128-2 (microRNA 128-2): (TS27, northern) PMID:15845075; (TS28, northern) PMID:15845075
- Hspa8: (TS26, RT-PCR) PMID:38981622
- Prdm16: (TS19, RNA in situ) PMID:19050759
- Mlc1: (TS22, RNA in situ) PMID:20568244
- Med28: (TS19, RNA in situ) PMID:26445504; (TS17, RNA in situ) PMID:26445504
- Psd: (TS26, RNA in situ) PMID:16707115; (TS21, RNA in situ) PMID:16707115; 1 more
- Donson: (TS22, RNA in situ) PMID:12466854
- Htra1 (HtrA serine peptidase 1): (TS20, RNA in situ) PMID:14973287
- Zc3h13: (TS21, western) PMID:40577453; (TS21, RT-PCR) PMID:40577453
- Golph3: (TS20, western) PMID:29587143
- Ms4a3: (TS18, immunohistochemistry) PMID:15704002; (TS20, immunohistochemistry) PMID:15704002
- Ctnnd2: (TS21, northern) PMID:10753311; (TS28, northern) PMID:10753311; 1 more
- Mir124a-1: (TS27, northern) PMID:15845075; (TS28, northern) PMID:15845075
- Pax2 (paired box 2): (TS19, immunohistochemistry) PMID:16957084; (TS20, immunohistochemistry) PMID:16957084
- Ifnar1 (interferon (alpha and beta) receptor 1): (TS22, RNA in situ) PMID:12466854
- Wnt9a: (TS17, RNA in situ) PMID:26755703
- Amigo2: (TS17, RNA in situ) PMID:18848646
- Dop1b: (TS22, RNA in situ) PMID:12466854
- Ltbp1: (TS21, RT-PCR) PMID:27224923
- Pitx2: (TS19, RNA in situ) PMID:9026314; (TS17, RNA in situ) PMID:9539779; 2 more
- Ackr3: (TS17, RNA in situ) PMID:21246655
- Map1lc3a: (TS19, RNA in situ) PMID:18069693; (TS20, RNA in situ) PMID:18069693
- Plcl2: (TS25, RNA in situ) PMID:22623674
- Sox11: (TS22, RNA in situ) PMID:9632656; (TS19, RNA in situ) PMID:9337129; 5 more
- Abt1: (TS21, RT-PCR) PMID:40577453
- Arvcf: (TS17, RT-PCR) PMID:14614146; (TS17, RNA in situ) PMID:14614146; 1 more
- Pafah1b1: (TS20, RNA in situ) PMID:11344260; (TS28, RNA in situ) PMID:22522921
- Ptbp1: (TS20, RNA in situ) PMID:11231079; (TS19, RNA in situ) PMID:11231079
- Cntnap5b: (TS23, RNA in situ) PMID:18949514
- Lmo1: (TS22, RNA in situ) PMID:23302769; (TS26, RNA in situ) PMID:1507224
- Fgfr4: (TS22, RT-PCR) PMID:12460940; (TS20, RT-PCR) PMID:12460940
- Abcc5: (TS23, RNA in situ) PMID:21267068
- Mir124a-2: (TS27, northern) PMID:15845075; (TS28, northern) PMID:15845075
- Mir9-1: (TS28, northern) PMID:15845075; (TS27, northern) PMID:15845075; 1 more
- Adamts5: (TS20, RNA in situ) PMID:18799682; (TS22, RNA in situ) PMID:12466854
- Gbx2: (TS17, RNA in situ) PMID:16651541
- Stx7: (TS23, RNA in situ) PMID:21267068
- Wnk2: (TS23, RNA in situ) PMID:21733846; (TS22, RNA in situ) PMID:21733846; 1 more
- Dmrt3: (TS22, RNA in situ) PMID:14516663; (TS20, RNA in situ) PMID:14516663
- Ptch1: (TS17, knock-in reporter) PMID:14568100; (TS19, RNA in situ) PMID:19732765; 4 more
- Nutf2: (TS23, RNA in situ) PMID:21267068
- Enah (ENAH actin regulator): (TS17, RNA in situ) PMID:10069337
- Lix1: (TS23, RNA in situ) PMID:12638132
- Jpt2: (TS22, RNA in situ) PMID:20568244
- Bmp4: (TS17, RNA in situ) PMID:15975937
- Zic3: (TS19, RNA in situ) PMID:22234993; (TS17, RNA in situ) PMID:22234993
- Kctd5: (TS17, RNA in situ)
- Lamc2: (TS27, RT-PCR) PMID:23472759; (TS22, RT-PCR) PMID:23472759; 3 more
- Atm: (TS21, RNA in situ) PMID:9697112
- Ttr: (TS20, RT-PCR) PMID:15975937
- Npm1: (TS21, western) PMID:40577453
- E2f1: (TS17, RNA in situ) PMID:9376316
- Fgf7: (TS22, RNA in situ) PMID:8186145
- Atp5po: (TS22, RNA in situ) PMID:12466854
- Lpar2: (TS20, RNA in situ) PMID:18924241
- Sbk1: (TS26, RT-PCR) PMID:38981622
- Tenm3: (TS23, RNA in situ) PMID:12915301
- Crabp2: (TS17, RNA in situ) PMID:1333403; (TS17, RNA in situ) PMID:7780180; 1 more
- Zeb2: (TS21, RNA in situ) PMID:15006694
- Ncald: (TS23, RNA in situ) PMID:21267068
- Rsph1: (TS22, RNA in situ) PMID:12466854
- Mas1: (TS28, RNase protection) PMID:11798184
- Zcchc12: (TS20, RNA in situ) PMID:18160706; (TS20, northern) PMID:18160706; 2 more
- Nuak1: (TS20, knock-in reporter) PMID:16715502
- Tenm2: (TS21, RNA in situ) PMID:15890332; (TS23, RNA in situ) PMID:12915301
- B3gat1 (beta-1,3-glucuronyltransferase 1): (TS23, RNA in situ) PMID:15939374
- Sirt1: (TS19, immunohistochemistry) PMID:21054562
- Hsp90b1 (heat shock protein 90, beta (Grp94), member 1): (TS26, RT-PCR) PMID:38981622
- Trak1: (TS28, western) PMID:23395375
- Sema4g (sema domain, immunoglobulin domain (Ig), transmembrane domain (TM) and short cytoplasmic domain, (semaphorin) 4G): (TS23, RNA in situ) PMID:21267068
- Cfap298: (TS22, RNA in situ) PMID:12466854
- Usp42: (TS17, RNA in situ) PMID:16904385; (TS20, RNA in situ) PMID:16904385
- Tor1a: (TS26, western) PMID:20015956
- Wtip: (TS22, RNA in situ) PMID:19785987
- Asap1: (TS21, RNA in situ) PMID:15890332
- Fstl5: (TS23, RNA in situ) PMID:33105483
- Gdf7: (TS17, RNA in situ) PMID:15975937
- Six3: (TS20, RNA in situ) PMID:28093895; (TS17, RNA in situ) PMID:17084678; 4 more
- Lrp5 (low density lipoprotein receptor-related protein 5): (TS17, RNA in situ) PMID:37091972
- Suz12: (TS19, RNA in situ) PMID:24711647
- Eda: (TS20, RNA in situ) PMID:10534613
- Cfap410: (TS22, RNA in situ) PMID:12466854
- Cib2: (TS21, RNA in situ) PMID:18611855
- Pias4: (TS20, RNA in situ) PMID:10854042; (TS17, RNA in situ) PMID:10854042
- Hdgfl2: (TS24, RNA in situ) PMID:15226823
- Mag: (TS24, immunohistochemistry) PMID:11329183; (TS28, immunohistochemistry) PMID:11329183
- Reep1: (TS20, RNA in situ) PMID:24051375; (TS24, RNA in situ) PMID:24051375; 3 more
- Gfi1: (TS20, RNA in situ) PMID:12441305
- Gpr50 (G-protein-coupled receptor 50): (TS21, RT-PCR) PMID:22860215; (TS26, immunohistochemistry) PMID:22860215
- Dpysl3: (TS20, RNA in situ) PMID:32857879
- Cluh: (TS28, western) PMID:28188211
- Aco1: (TS22, RNA in situ) PMID:17626619
- Adra1d (adrenergic receptor, alpha 1d): (TS19, RT-PCR) PMID:9365205; (TS17, RT-PCR) PMID:9365205
- Hat1: (TS23, RNA in situ) PMID:21267068
- Kdm6a: (TS25, immunohistochemistry) PMID:26655900; (TS23, western) PMID:26655900
- Sp1: (TS21, RNase protection) PMID:1989904; (TS25, RT-PCR) PMID:36497119
- Otx1: (TS17, RNA in situ) PMID:7577675; (TS17, RNA in situ) PMID:8575293; 1 more
- Dnajb5 (DnaJ heat shock protein family (Hsp40) member B5): (TS23, RNA in situ) PMID:21267068
- Nkx2-1: (TS26, RT-PCR) PMID:28546511; (TS22, RNA in situ) PMID:24939938; 6 more
- Phc3: (TS21, RNA in situ) PMID:16786585
- Sox13: (TS21, immunohistochemistry) PMID:15896852; (TS23, immunohistochemistry) PMID:15896852
- Pip5k1b: (TS28, RNA in situ) PMID:15018809
- Tgfb2: (TS17, RNA in situ) PMID:1707784; (TS21, RT-PCR) PMID:27224923
- Mrpl40 (mitochondrial ribosomal protein L40): (TS28, RT-PCR) PMID:14614146; (TS17, RT-PCR) PMID:14614146
- Dynlt1b: (TS28, northern) PMID:9185665
- Prmt2: (TS22, RNA in situ) PMID:12466854
- Smim11: (TS22, RNA in situ) PMID:12466854
- Pcna: (TS19, immunohistochemistry) PMID:23463509; (TS22, immunohistochemistry) PMID:15798182
- Myf5: (TS20, knock-in reporter) PMID:8575308; (TS19, knock-in reporter) PMID:8575308
- Kcna3: (TS22, RT-PCR) PMID:39747033
- Svop: (TS23, RNA in situ) PMID:21267068
- Bsx: (TS22, RNA in situ) PMID:14678827
- Zbtb16: (TS17, RNA in situ) PMID:7892256
- Kcnc4: (TS28, western) PMID:21912965
- Dbn1: (TS20, immunohistochemistry) PMID:33414275; (TS20, knock-in reporter) PMID:24194600
- Igf1: (TS21, RT-PCR) PMID:27224923
- B130002B16Rik: (TS23, RNA in situ) PMID:23515577; (TS19, RNA in situ) PMID:23515577
- Slc7a3: (TS22, RT-PCR) PMID:39747033
- Gfap: (TS25, immunohistochemistry) PMID:28558801; (TS24, immunohistochemistry) PMID:11329183; 4 more
- Adgra3: (TS17, RNA in situ) PMID:18848646
- Slco1c1: (TS23, RNA in situ) PMID:21267068
- Hip1r: (TS23, RNA in situ) PMID:24712472; (TS21, RNA in situ) PMID:24712472
- Kremen1: (TS17, RNA in situ) PMID:12421700
- Prkd3: (TS17, RNA in situ) PMID:16377259
- Foxa2: (TS22, RNA in situ) PMID:8187630; (TS19, RNA in situ) PMID:28973288; 4 more
- Pakap: (TS27, RT-PCR) PMID:15969763
- Myt1l: (TS23, RNA in situ) PMID:24214099; (TS22, RNA in situ) PMID:24214099
- Slc19a1: (TS22, RNA in situ) PMID:12466854; (TS17, RNA in situ) PMID:12887734
- Foxp1: (TS21, RNA in situ) PMID:12711548; (TS23, RT-PCR) PMID:29659809
- Urb1: (TS22, RNA in situ) PMID:12466854
- Chgb: (TS21, RNA in situ) PMID:15890332
- Mecp2: (TS28, RNA in situ) PMID:15780747; (TS24, RNA in situ) PMID:15780747; 2 more
- Neurog1: (TS20, RNA in situ) PMID:10925158
- Kirrel1: (TS20, RNA in situ) PMID:16874800
- Fezf2: (TS20, RT-PCR) PMID:26138486
- Ebf1: (TS21, RNA in situ) PMID:9389446
- Plpp3: (TS18, knock-in reporter) PMID:19123136
- Dld: (TS22, RT-PCR) PMID:39747033
- Zcchc18: (TS21, RNA in situ) PMID:16033648
- Pafah1b3: (TS28, RNA in situ) PMID:22522921
- Cdh23: (TS22, RNA in situ) PMID:34321999
- Mcts2: (TS20, RNA in situ) PMID:24063864; (TS23, RNA in situ) PMID:24063864
- Lrp1 (low density lipoprotein receptor-related protein 1): (TS20, immunohistochemistry) PMID:23615909
- Mir543: (TS21, RT-PCR) PMID:24614228; (TS27, RT-PCR) PMID:24614228; 2 more
